Organism: Homo sapiens
Source: Enrichr library HuBMAP ASCTplusB augmented 2022
Set type: marker genes of a cell type
Resource: https://hubmapconsortium.github.io/ccf-asct-reporter/

Genes (102):
GANC, MFSD11, HERPUD2, ZBTB40, IRAK4, WDR91, CREB3L2, DENND2B, ATF7IP, KATNIP, LIX1L, VPS26C, CHSY1, GNB4, MIDEAS, TEP1, LHFPL2, ACAD10, TENT2, ZXDC, ANKRD10, TTC23, KANK2, BMP2K, ZSCAN25,
SS18, SNX29, AFF1, ELMOD3, IKBKB, EP300, ALG13, NFX1, WIPI1, WIPF1, OLFML2B, LATS1, WDFY2, LPXN, GIT2, GTF2IRD2B, DDX59, MTHFR, DSE, WDR11, NPNT, PRDM15, MCM9, DENND6A, PBX1,
ARSB, SEPSECS, USP4, EXOC4, FMNL3, B4GALT4, IL10RB, ZNF394, THADA, TRAPPC12, NUP214, SH3BP2, CTSK, SPG11, ZKSCAN1, NCOA3, ARHGEF40, SUMF1, INTS4, ARNT, TASOR, COL15A1, FNTA, SMOC2, CIMAP3,
PROS1, TMEM168, RTTN, ZFYVE26, PPP4R1L, HPS5, ZNF75D, RAD51B, KCTD18, ZZEF1, OLFML2A, DISP1, AKAP13, S100PBP, APPL2, SSH2, BACH1, ZC3HAV1L, ERN1, FARP2, NCKAP5L, SH2B3, HBP1, TC2N, DIP2A,
ETV6, H6PD

Gene set: Inh L1-6 PVALB COL15A1 (Chandelier) - Brain
